microRNA set: notochord development
Species: Mus musculus
Database: miEAA, miRPathDB GO Biological process mature

microRNAs (8):
mmu-miR-374b-5p, mmu-miR-369-3p, mmu-miR-574-5p, mmu-miR-762, mmu-miR-713, mmu-miR-3473b, mmu-miR-1964-5p, mmu-miR-1194
